# ZNF608 (zinc finger protein 608)

Organism: Homo sapiens
Source: ChEA3 tissue library, retina
Content: genes co-expressed with the factor in samples of this tissue

Co-expressed genes (300):
MEIS1, SRGAP3, ADGRB3, THSD7A, ZNF354C, CHD7, STOX2, KMT5B, CSRNP3, MAGI1, EPC2, NRCAM, KAT6B, SSBP2, ADGRL2, JAKMIP2, CRACD, RP3-403A15.5, ZFP62, PAN3, RFX3, TTC21B, PTPRO, DCLK2, ARHGEF26,
TOP2B, SORCS2, TRIM24, ACVR2A, PRDM13, RNF144A, CXXC4, MAPK8, CREB1, KAT6A, PURG, ZEB2, BHLHE22, CASTOR3P, PTPRD, ZBTB10, KIAA1958, ADGRA1, NCAM1, CRB1, CLASP2, ZSWIM5, NRXN1, SORCS1, MSL2,
UBN2, SENP7, SIX6, KALRN, AKT3, ADGRL3, MLLT10, ZNF292, MED13L, NEUROG2, KIDINS220, POU2F1, SEMA6A, TET1, TNKS, ZNF704, ZNF454, TRDMT1, PHIP, FZD3, CNTRL, DACH1, PLEKHA8, SLC4A8, CUX2,
ARMC8, NR2E1, GTF2I, GRIA4, MVB12B, ZNF385D, NBEA, TRIM71, ATF7IP, EMSY, NWD2, PCM1, USP47, EPM2AIP1, PPM1L, DNMT3A, FBXW7, GRIP1, USP42, RORB, C2CD5, SAMTOR, ZDHHC17, NUDT3, ZNF662,
SNAPC3, ZNF638, MATR3, NSD3, PTPRG, SOX2, ARHGAP21, FAM184A, GTF2IRD2B, ACVR2B, RNF38, N4BP2, UBR5, WDFY3, TMTC2, DISP3, BACH2, EPB41, ZKSCAN7, KLF12, TMTC4, SLCO5A1, LRRTM3, ZXDC, CLVS1,
GLCCI1, NR2C2, ZNF660, MAP1B, LGR4, GPM6A, PTCH1, TRIM13, ZNF84, ILDR2, PDIK1L, AGO4, ST18, HECTD4, PGAP1, KCNMB4, MEGF10, KMT2C, C2orf68, DLL1, PAX6, ZKSCAN1, MSI1, FAM184B, PLXNC1,
KIF1B, FRYL, DCLK1, MAB21L1, PCDH8, STXBP5L, PLPPR1, DPY19L2, DMTF1, ZNF197, SF3B1, REV1, GRIA2, ADAM22, CPSF6, LRRN3, LHX9, KIAA1549, P2RY1, HEYL, ASTN1, ROBO2, PUM1, FZD5, TRIM52,
RIMS3, INPP5F, RBM12B, ZNF248, CASD1, DENND11, STAG1, MOB3B, NAA16, HECTD2, ZSCAN23, TUT4, REPS1, SECISBP2, ZNF510, ZEB1, PCGF3, C9orf72, PPIEL, IGSF9B, QTMAN, RSBN1, TRIM33, RGS12, SATB1,
NKTR, SUPT7L, TOX, PBX1, ZNF3, ARID4B, PDS5B, PTPRZ1, ZNF502, CCDC88A, RASGEF1B, MYB, KMT2E, CILK1, CCNT2, TFDP2, ZNF117, PLCL2, CREBZF, ZNF596, BEND5, CRBN, FAM13C, RCOR3, NRARP,
MARK1, ATF2, CADPS, RALYL, SMARCAD1, PDE7A, CEP41, DOP1A, RP11-213G2.3, ZBTB18, CELF2, ZNF678, FAM110B, CAMK4, P2RY12, DHX36, ANGPTL1, CLASP1, RSF1, MAPK10, RUFY3, SLC35F1, SCN3A, MTERF2, XPA,
YTHDC1, PTBP2, FUT9, CH17-64J14.4, SNRPGP10, MYO16, SEMA5B, ZNF518A, EPHA5, TRIM9, C3orf70, DTX4, LSM11, KIF5C, CENPC, CBLB, ZFHX4, TTC23L, BRSK2, ZNF33A, AUTS2, CADM3, FAM117B, RNF146, FEZF2,
MAGI3, EML1, ZMYM2, OGA, ZBTB37, FGF9, SOX4, PCDHB15, DST, STAG3, SLC25A27, EPC1, ZNF654, CNOT2, ZBED5, SESTD1, GLI3, CACNA2D2, KANSL3, BBIP1, COL2A1, ANKRD10, MTF2, PCDHB3, TSTD2
